Regulator: Gtf2h1 (general transcription factor II H, polypeptide 1)
Species: Mus musculus
Database: RegNetwork

Targets (4):
Atf7ip, Cdk9, Nfe2, Tlx3
